Disease due to Papilloma virus
Homo sapiens, Enrichr library DisGeNET

Set type: genes associated with a disease
Resource: https://www.disgenet.org

Genes (17):
SDC1, SULT2A1, CDKN1A, PML, TP53, ERBB2, TGFB1, TNF, CDKN2A, TERT, DOCK8, FHIT, ZAP70, MLH1, ITGA6, MGMT, ESR1
